Disease: erythrokeratodermia variabilis et progressiva 2
Species: Homo sapiens
Database: Rat Genome Database disease ontology annotations
Description: An erythrokeratodermia variabilis that is characterized by persistent plaque-like or generalized hyperkeratosis and transient red patches of variable size, shape, and location and that has material basis in heterozygous mutation in the gene encoding connexin-30.3 (GJB4) on chromosome 1p34.
Identifier: DOID:0080248
Synonyms: EKVP2; GJB4-RELATED CONDITION; GJB4-RELATED DISORDERS
Parent terms: is a erythrokeratodermia variabilis; is a autosomal dominant disease
Evidence codes: IAGP association of genotype and phenotype

Genes annotated directly (1):
- GJB4 (gap junction protein beta 4): IAGP from ClinVar; IAGP from OMIM; IAGP from ClinVar PMID:11017804; 3 more
